GO term: thymidine kinase activity
Species: Homo sapiens
Database: Gene Ontology annotations
Description: Catalysis of the reaction: ATP + thymidine = ADP + thymidine 5'-phosphate.
Identifier: GO:0004797
Parent terms: is a deoxynucleoside kinase activity
Aspect: molecular function
Evidence codes: IBA biological aspect of ancestor; IDA direct assay; IEA electronic annotation; TAS traceable author statement

Genes annotated directly (2):
- TK2 (thymidine kinase 2): enables, IDA PMID:11687801; TAS PMID:9079672; IDA PMID:9989599; IEA; 1 more
- TK1 (thymidine kinase 1): enables, IDA PMID:14697231; IDA PMID:22385435; TAS PMID:3335503; IEA; 1 more
